NAC070 binding targets (part 1 of 2)
Arabidopsis thaliana, Plant Cistrome DAP-seq (O'Malley et al. 2016)

Family: NAC
Product: NAC domain containing protein 70
GEO sample: GSM1925560
Assay: DAP-seq on PCR-amplified, unmethylated leaf genomic DNA
Peaks: 14079
Target rule: peak summit from 1,000 bp upstream to 200 bp downstream of the gene start

Genes with a peak near their start (4337):
2-Cys Prx B, 3BETAHSD/D1, 4CL1, 4CL3, 5-FCL, 5PTase12, A/N-InvA, A/N-InvC, A/N-InvD, A7, AAC3, AAE15, AARE, AATP1, ABA1, ABAP1, ABC4, ABCA11, ABCA12, ABCA2, ABCA3, ABCA6, ABCA7, ABCA8, ABCB1,
ABCB11, ABCB17, ABCB18, ABCB3, ABCB9, ABCC10, ABCC13, ABCC3, ABCC7, ABCE3, ABCF3, ABCF4, ABCG16, ABCG17, ABCG35, ABCG38, ABCG41, ABCI12, ABCI16, ABCI9, ABI2, ABIL1, ABO6, ACA2, ACD2,
ACHT4, ACLB-2, ACP1, ACP4, ACR8, ACS2, ACS7, ACS8, ACT11, ACX5, ACYB-2, ADF4, ADF5, ADF6, ADK1, ADS1, ADS4, AFO, AGC1.5, AGC2-1, AGD15, AGD8, AGL101, AGL103, AGL105,
AGL17, AGL50, AGL51, AGL52, AGL55, AGL8, AGL83, AGL86, AGL97, AGO3, AGO7, AGP12, AGP19, AGP21, AGP22, AGP25, AGP6, AHA10, AHG2, AHL1, AIG1, AIP3, AIRP1, AIRP2, AKR4C8,
AL3, AL7, ALDH3H1, ALG10, ALIS1, AMT1;3, AN, ANAC026, ANAC087, ANNAT4, ANNAT8, ANX2, AO1, AOX1B, AOX1C, AOX2, AP19, APC1, APD2, APG5, APG8A, APK2A, APL, APRR8, APTX,
APX3, APX5, APX6, AR192, AR401, ARAB-1, ARABIDILLO-1, ARAC5, ARCK1, ARF1, ARF16, ARFA1D, ARI10, ARI11, ARI12, ARI13, ARI14, ARI16, ARI9, ARO1, ARO3, ARP2, ARP4A, ARPC1A, arpc2b,
ARPC3, ARR7, ARV1, ASAT1, ASE3, ASG2, ASL1, ASML2, ASN3, ASY3, AT-HSFA5, AT1G01100, AT1G01170, AT1G01180, AT1G01305, AT1G01350, AT1G01390, AT1G01453, AT1G01471, AT1G01500, AT1G01540, AT1G01630, AT1G01730, AT1G01890, AT1G02380,
AT1G02540, AT1G02550, AT1G02570, AT1G02575, AT1G02650, AT1G02670, AT1G02710, AT1G02760, AT1G02830, AT1G03020, AT1G03022, AT1G03106, AT1G03230, AT1G03502, AT1G03506, AT1G03510, AT1G03540, AT1G03660, AT1G03670, AT1G03720, AT1G03960, AT1G03990, AT1G04295, AT1G04340, AT1G04380,
AT1G04500, AT1G04501, AT1G04645, AT1G04680, AT1G04720, AT1G04910, AT1G04990, AT1G05270, AT1G05510, AT1G05562, AT1G05615, AT1G05670, AT1G05700, AT1G05870, AT1G05960, AT1G05990, AT1G06135, AT1G06148, AT1G06830, AT1G06923, AT1G06925, AT1G07190, AT1G07450, AT1G07460, AT1G07500,
AT1G08040, AT1G08160, AT1G08340, AT1G08580, AT1G08790, AT1G08910, AT1G09150, AT1G09176, AT1G09300, AT1G09310, AT1G09400, AT1G09410, AT1G09650, AT1G09794, AT1G09812, AT1G09820, AT1G09880, AT1G10050, AT1G10090, AT1G10180, AT1G10190, AT1G10340, AT1G10455, AT1G10530, AT1G10610,
AT1G10690, AT1G10780, AT1G10790, AT1G10800, AT1G10810, AT1G11100, AT1G11110, AT1G11240, AT1G11362, AT1G11510, AT1G11520, AT1G11572, AT1G11684, AT1G11800, AT1G11850, AT1G11860, AT1G11970, AT1G12000, AT1G12211, AT1G12320, AT1G12850, AT1G12855, AT1G12960, AT1G13200, AT1G13310,
AT1G13370, AT1G13380, AT1G13470, AT1G13480, AT1G13485, AT1G13640, AT1G13750, AT1G13755, AT1G13920, AT1G13930, AT1G14060, AT1G14250, AT1G14260, AT1G14270, AT1G14310, AT1G14910, AT1G14940, AT1G14970, AT1G15350, AT1G15385, AT1G15450, AT1G15757, AT1G15760, AT1G15800, AT1G15810,
AT1G15850, AT1G15860, AT1G16000, AT1G16100, AT1G16180, AT1G16225, AT1G16260, AT1G16270, AT1G16489, AT1G16560, AT1G16650, AT1G16680, AT1G16705, AT1G16770, AT1G16858, AT1G16860, AT1G16905, AT1G16950, AT1G17160, AT1G17300, AT1G17430, AT1G17615, AT1G17620, AT1G18382, AT1G18470,
AT1G18486, AT1G18490, AT1G18680, AT1G18960, AT1G19020, AT1G19110, AT1G19170, AT1G19310, AT1G19320, AT1G19370, AT1G19390, AT1G19620, AT1G19900, AT1G20070, AT1G20100, AT1G20110, AT1G20120, AT1G20210, AT1G20240, AT1G20250, AT1G20520, AT1G20530, AT1G20800, AT1G20920, AT1G21080,
AT1G21340, AT1G21440, AT1G21470, AT1G21480, AT1G21500, AT1G21528, AT1G21529, AT1G21580, AT1G21695, AT1G21790, AT1G21990, AT1G22080, AT1G22120, AT1G22290, AT1G22420, AT1G22430, AT1G22480, AT1G22570, AT1G22651, AT1G22660, AT1G22700, AT1G22850, AT1G22860, AT1G23040, AT1G23050,
AT1G23052, AT1G23180, AT1G23240, AT1G23250, AT1G23450, AT1G23460, AT1G23510, AT1G23520, AT1G23530, AT1G23560, AT1G23570, AT1G23640, AT1G23830, AT1G23850, AT1G24145, AT1G24200, AT1G24267, AT1G24420, AT1G24530, AT1G24575, AT1G24580, AT1G25260, AT1G25300, AT1G25320, AT1G25472,
AT1G25480, AT1G26200, AT1G26270, AT1G26320, AT1G26390, AT1G26400, AT1G26410, AT1G26420, AT1G26430, AT1G26650, AT1G26680, AT1G26720, AT1G26730, AT1G26800, AT1G26970, AT1G27000, AT1G27050, AT1G27070, AT1G27090, AT1G27170, AT1G27260, AT1G27470, AT1G27480, AT1G27595, AT1G27690,
AT1G27700, AT1G27850, AT1G27890, AT1G27990, AT1G28000, AT1G28160, AT1G28260, AT1G28280, AT1G28590, AT1G28610, AT1G28690, AT1G28700, AT1G28860, AT1G28870, AT1G28880, AT1G29020, AT1G29025, AT1G29100, AT1G29200, AT1G29210, AT1G29240, AT1G29465, AT1G29520, AT1G29580, AT1G29640,
AT1G29660, AT1G29720, AT1G30050, AT1G30130, AT1G30282, AT1G30350, AT1G30440, AT1G30670, AT1G30755, AT1G30757, AT1G30760, AT1G30830, AT1G30910, AT1G31080, AT1G31335, AT1G31390, AT1G31450, AT1G31460, AT1G31550, AT1G31670, AT1G31710, AT1G31720, AT1G31935, AT1G31990, AT1G32020,
AT1G32140, AT1G32160, AT1G32250, AT1G32470, AT1G32700, AT1G32860, AT1G32880, AT1G32910, AT1G32920, AT1G32930, AT1G33010, AT1G33090, AT1G33290, AT1G33470, AT1G33475, AT1G33500, AT1G33530, AT1G33670, AT1G33710, AT1G33750, AT1G33811, AT1G33820, AT1G33925, AT1G33970, AT1G34050,
AT1G34060, AT1G34070, AT1G34110, AT1G34420, AT1G34490, AT1G34575, AT1G34580, AT1G35035, AT1G35040, AT1G35330, AT1G35350, AT1G35420, AT1G36070, AT1G41920, AT1G42120, AT1G42980, AT1G43010, AT1G43600, AT1G43610, AT1G43630, AT1G43666, AT1G44080, AT1G44120, AT1G44180, AT1G44830,
AT1G45238, AT1G45240, AT1G45688, AT1G47280, AT1G47578, AT1G47680, AT1G47885, AT1G47920, AT1G48220, AT1G48230, AT1G48390, AT1G48400, AT1G48510, AT1G48740, AT1G48870, AT1G48950, AT1G48953, AT1G48970, AT1G49032, AT1G49110, AT1G49280, AT1G49350, AT1G49390, AT1G49560, AT1G49580,
AT1G49730, AT1G49800, AT1G49830, AT1G49832, AT1G49900, AT1G49990, AT1G50000, AT1G50070, AT1G50080, AT1G50100, AT1G50120, AT1G50220, AT1G50440, AT1G50470, AT1G50575, AT1G50580, AT1G50659, AT1G50680, AT1G50690, AT1G50870, AT1G50890, AT1G50930, AT1G50970, AT1G50980, AT1G51355,
AT1G51410, AT1G51650, AT1G51720, AT1G51900, AT1G51970, AT1G52050, AT1G52110, AT1G52200, AT1G52220, AT1G52315, AT1G52320, AT1G52430, AT1G52450, AT1G52460, AT1G52490, AT1G52540, AT1G52550, AT1G52615, AT1G52618, AT1G52650, AT1G52680, AT1G52820, AT1G52930, AT1G53010, AT1G53023,
AT1G53030, AT1G53070, AT1G53180, AT1G53250, AT1G53325, AT1G53330, AT1G53366, AT1G53370, AT1G53440, AT1G53550, AT1G53633, AT1G53640, AT1G53660, AT1G53705, AT1G53760, AT1G53815, AT1G53820, AT1G53930, AT1G54220, AT1G54230, AT1G54410, AT1G54420, AT1G54930, AT1G55040, AT1G55070,
AT1G55140, AT1G55210, AT1G55240, AT1G55615, AT1G55680, AT1G55700, AT1G55760, AT1G55830, AT1G55930, AT1G56045, AT1G56060, AT1G56085, AT1G56145, AT1G56320, AT1G56380, AT1G56400, AT1G56555, AT1G56670, AT1G57550, AT1G57565, AT1G57600, AT1G57630, AT1G57720, AT1G57760, AT1G57770,
AT1G57777, AT1G57780, AT1G58037, AT1G58050, AT1G58055, AT1G58120, AT1G58122, AT1G58170, AT1G58225, AT1G58230, AT1G58245, AT1G59453, AT1G59630, AT1G59710, AT1G59850, AT1G59860, AT1G59865, AT1G59950, AT1G60240, AT1G60505, AT1G60570, AT1G60640, AT1G60680, AT1G60750, AT1G61200,
AT1G61360, AT1G61400, AT1G61420, AT1G61470, AT1G61500, AT1G61575, AT1G61610, AT1G61640, AT1G61740, AT1G61770, AT1G61795, AT1G61880, AT1G62130, AT1G62170, AT1G62520, AT1G62630, AT1G62690, AT1G62760, AT1G62770, AT1G62820, AT1G62840, AT1G62970, AT1G62981, AT1G63010, AT1G63100,
AT1G63190, AT1G63205, AT1G63206, AT1G63340, AT1G63360, AT1G63510, AT1G63520, AT1G63522, AT1G63530, AT1G63535, AT1G63540, AT1G63560, AT1G63570, AT1G63740, AT1G63790, AT1G63855, AT1G64010, AT1G64020, AT1G64050, AT1G64107, AT1G64120, AT1G64130, AT1G64255, AT1G64300, AT1G64320,
AT1G64330, AT1G64380, AT1G64563, AT1G64625, AT1G64680, AT1G64800, AT1G64890, AT1G64910, AT1G64920, AT1G65080, AT1G65110, AT1G65120, AT1G65130, AT1G65140, AT1G65150, AT1G65160, AT1G65170, AT1G65342, AT1G65352, AT1G65484, AT1G65560, AT1G65570, AT1G65710, AT1G65780, AT1G65830,
AT1G66130, AT1G66290, AT1G66360, AT1G66420, AT1G66430, AT1G66510, AT1G66660, AT1G66810, AT1G66820, AT1G66855, AT1G66860, AT1G66900, AT1G66920, AT1G66930, AT1G66940, AT1G67000, AT1G67020, AT1G67050, AT1G67238, AT1G67270, AT1G67400, AT1G67410, AT1G67520, AT1G67855, AT1G67856,
AT1G68200, AT1G68410, AT1G68420, AT1G68470, AT1G68526, AT1G68568, AT1G68730, AT1G68810, AT1G68820, AT1G69430, AT1G69460, AT1G69470, AT1G69480, AT1G69485, AT1G69523, AT1G69570, AT1G69630, AT1G69680, AT1G69790, AT1G69990, AT1G70030, AT1G70110, AT1G70120, AT1G70250, AT1G70340,
AT1G70380, AT1G70420, AT1G70550, AT1G70630, AT1G70640, AT1G70650, AT1G70720, AT1G70780, AT1G70782, AT1G70960, AT1G71140, AT1G71280, AT1G71290, AT1G71300, AT1G71370, AT1G71410, AT1G71730, AT1G71740, AT1G71780, AT1G71940, AT1G72010, AT1G72140, AT1G72180, AT1G72220, AT1G72230,
AT1G72290, AT1G72500, AT1G72580, AT1G72590, AT1G72620, AT1G72645, AT1G72760, AT1G72800, AT1G72840, AT1G72850, AT1G72900, AT1G72920, AT1G73040, AT1G73320, AT1G73340, AT1G73390, AT1G73480, AT1G73602, AT1G73630, AT1G73655, AT1G73760, AT1G73770, AT1G73875, AT1G73900, AT1G73950,
AT1G74010, AT1G74220, AT1G74360, AT1G74410, AT1G74440, AT1G74450, AT1G74610, AT1G74620, AT1G74800, AT1G74820, AT1G74830, AT1G74860, AT1G74870, AT1G74910, AT1G75060, AT1G75070, AT1G75090, AT1G75200, AT1G75210, AT1G75260, AT1G75280, AT1G75290, AT1G75580, AT1G75600, AT1G75640,
AT1G75650, AT1G75800, AT1G75860, AT1G75870, AT1G76200, AT1G76250, AT1G76360, AT1G76370, AT1G76580, AT1G76600, AT1G76630, AT1G76770, AT1G76780, AT1G76892, AT1G76970, AT1G76980, AT1G77260, AT1G77270, AT1G77330, AT1G77420, AT1G77480, AT1G77550, AT1G77560, AT1G77570, AT1G77580,
AT1G77730, AT1G77750, AT1G77770, AT1G77790, AT1G77890, AT1G77960, AT1G78070, AT1G78140, AT1G78150, AT1G78210, AT1G78280, AT1G78480, AT1G78520, AT1G78620, AT1G78720, AT1G78820, AT1G78940, AT1G78990, AT1G79030, AT1G79150, AT1G79190, AT1G79470, AT1G79480, AT1G79570, AT1G79620,
AT1G79630, AT1G79640, AT1G80150, AT1G80220, AT1G80230, AT1G80245, AT1G80250, AT1G80290, AT1G80320, AT1G80520, AT1G80580, AT1G80620, AT1G80720, AT1G80745, AT2G01023, AT2G01870, AT2G01913, AT2G01920, AT2G02370, AT2G02410, AT2G02660, AT2G02720, AT2G02890, AT2G02900, AT2G02960,
AT2G02970, AT2G03010, AT2G03110, AT2G03250, AT2G03310, AT2G03330, AT2G03380, AT2G03460, AT2G03565, AT2G03610, AT2G03660, AT2G03750, AT2G03770, AT2G03810, AT2G04046, AT2G04810, AT2G04845, AT2G04850, AT2G05060, AT2G05294, AT2G05320, AT2G05330, AT2G05360, AT2G05430, AT2G05600,
AT2G05753, AT2G05786, AT2G05790, AT2G05803, AT2G05812, AT2G06908, AT2G07020, AT2G07213, AT2G08986, AT2G10340, AT2G10450, AT2G10560, AT2G11778, AT2G11891, AT2G12461, AT2G12475, AT2G12646, AT2G12900, AT2G14110, AT2G14500, AT2G15128, AT2G15130, AT2G15300, AT2G15325, AT2G15640,
AT2G15710, AT2G15730, AT2G15740, AT2G15880, AT2G16018, AT2G16050, AT2G16270, AT2G16405, AT2G16460, AT2G16530, AT2G16580, AT2G16890, AT2G17705, AT2G17710, AT2G17723, AT2G17740, AT2G17845, AT2G18193, AT2G18196, AT2G18200, AT2G18270, AT2G18330, AT2G18340, AT2G18360, AT2G18370,
AT2G18720, AT2G18721, AT2G18840, AT2G18860, AT2G18890, AT2G18900, AT2G19000, AT2G19090, AT2G19120, AT2G19210, AT2G19290, AT2G19310, AT2G19320, AT2G19410, AT2G19750, AT2G19890, AT2G19920, AT2G20030, AT2G20360, AT2G20362, AT2G20463, AT2G20500, AT2G20760, AT2G20805, AT2G20921,
AT2G20970, AT2G21200, AT2G21230, AT2G21360, AT2G21380, AT2G21440, AT2G21480, AT2G21510, AT2G21550, AT2G21630, AT2G21670, AT2G21680, AT2G21760, AT2G21780, AT2G21980, AT2G22270, AT2G22460, AT2G22520, AT2G22580, AT2G22650, AT2G22660, AT2G22795, AT2G22802, AT2G23060, AT2G23270,
AT2G23400, AT2G23650, AT2G23834, AT2G24170, AT2G24240, AT2G24300, AT2G24310, AT2G24330, AT2G24370, AT2G24380, AT2G24390, AT2G24410, AT2G24420, AT2G24513, AT2G24545, AT2G25050, AT2G25052, AT2G25330, AT2G25360, AT2G25482, AT2G25500, AT2G25510, AT2G25670, AT2G26030, AT2G26470,
AT2G26610, AT2G26850, AT2G27060, AT2G27410, AT2G27505, AT2G27520, AT2G27630, AT2G27670, AT2G27730, AT2G27740, AT2G27790, AT2G28090, AT2G28270, AT2G28315, AT2G28400, AT2G28401, AT2G28570, AT2G28580, AT2G28605, AT2G28710, AT2G28870, AT2G29020, AT2G29040, AT2G29220, AT2G29250,
AT2G29263, AT2G29290, AT2G29300, AT2G29360, AT2G29370, AT2G29452, AT2G29520, AT2G29670, AT2G29780, AT2G29790, AT2G29800, AT2G29820, AT2G29860, AT2G29870, AT2G29930, AT2G30020, AT2G30220, AT2G30270, AT2G30380, AT2G30450, AT2G30460, AT2G30505, AT2G30550, AT2G30925, AT2G30930,
AT2G30942, AT2G31271, AT2G31345, AT2G31390, AT2G31410, AT2G31700, AT2G31725, AT2G31862, AT2G31930, AT2G31990, AT2G32050, AT2G32070, AT2G32130, AT2G32320, AT2G32500, AT2G32520, AT2G32600, AT2G32710, AT2G32820, AT2G32850, AT2G32905, AT2G32910, AT2G33090, AT2G33180, AT2G33190,
AT2G33300, AT2G33320, AT2G33620, AT2G33855, AT2G34010, AT2G34030, AT2G34080, AT2G34170, AT2G34300, AT2G34380, AT2G34530, AT2G34540, AT2G34580, AT2G34590, AT2G34670, AT2G34820, AT2G34890, AT2G35070, AT2G35120, AT2G35310, AT2G35410, AT2G35420, AT2G35430, AT2G35900, AT2G35945,
AT2G36110, AT2G36355, AT2G36430, AT2G36440, AT2G36480, AT2G36500, AT2G36540, AT2G36570, AT2G36600, AT2G36854, AT2G37150, AT2G37160, AT2G37200, AT2G37470, AT2G37540, AT2G37660, AT2G37750, AT2G37800, AT2G38100, AT2G38150, AT2G38255, AT2G38350, AT2G38500, AT2G38580, AT2G38690,
AT2G38790, AT2G38900, AT2G39040, AT2G39710, AT2G39855, AT2G39865, AT2G39870, AT2G39920, AT2G40070, AT2G40095, AT2G40200, AT2G40400, AT2G40450, AT2G40711, AT2G40765, AT2G40860, AT2G41150, AT2G41178, AT2G41231, AT2G41410, AT2G41415, AT2G41451, AT2G41473, AT2G41770, AT2G41780,
AT2G41820, AT2G41840, AT2G41950, AT2G42170, AT2G42180, AT2G42190, AT2G42290, AT2G42300, AT2G42370, AT2G42670, AT2G42910, AT2G42960, AT2G43030, AT2G43160, AT2G43180, AT2G43230, AT2G43240, AT2G43250, AT2G43340, AT2G43490, AT2G43610, AT2G43700, AT2G43740, AT2G43860, AT2G43890,
AT2G43930, AT2G43960, AT2G44090, AT2G44130, AT2G44360, AT2G44390, AT2G44400, AT2G44580, AT2G44760, AT2G44925, AT2G44930, AT2G44940, AT2G45040, AT2G45300, AT2G45315, AT2G45590, AT2G45750, AT2G46100, AT2G46170, AT2G46308, AT2G46375, AT2G46550, AT2G46690, AT2G47530, AT2G47560,
AT2G47740, AT2G47880, AT2G48075, AT2G48080, AT3G01030, AT3G01060, AT3G01190, AT3G01202, AT3G01313, AT3G01316, AT3G01322, AT3G01324, AT3G01345, AT3G01450, AT3G01513, AT3G01570, AT3G01572, AT3G01620, AT3G02100, AT3G02125, AT3G02390, AT3G02590, AT3G02650, AT3G02670, AT3G02750,
AT3G02840, AT3G02880, AT3G03130, AT3G03140, AT3G03400, AT3G03405, AT3G03510, AT3G03610, AT3G03770, AT3G03847, AT3G03852, AT3G03880, AT3G03890, AT3G04150, AT3G04200, AT3G04250, AT3G04330, AT3G04545, AT3G04550, AT3G04590, AT3G04600, AT3G04750, AT3G04820, AT3G05130, AT3G05150,
AT3G05180, AT3G05190, AT3G05280, AT3G05327, AT3G05350, AT3G05741, AT3G05746, AT3G05810, AT3G05858, AT3G05905, AT3G05910, AT3G05935, AT3G05937, AT3G05950, AT3G05990, AT3G06000, AT3G06035, AT3G06090, AT3G06220, AT3G06330, AT3G06460, AT3G06640, AT3G06780, AT3G06880, AT3G06890,
AT3G06920, AT3G07070, AT3G07115, AT3G07195, AT3G07310, AT3G07570, AT3G07730, AT3G07820, AT3G07890, AT3G07900, AT3G08000, AT3G08490, AT3G08520, AT3G08530, AT3G08600, AT3G08670, AT3G08740, AT3G09010, AT3G09320, AT3G09510, AT3G09540, AT3G09550, AT3G09570, AT3G09870, AT3G09950,
AT3G09960, AT3G09980, AT3G10080, AT3G10320, AT3G10430, AT3G10440, AT3G10460, AT3G10580, AT3G10590, AT3G10680, AT3G10986, AT3G11130, AT3G11285, AT3G11350, AT3G11380, AT3G11385, AT3G11405, AT3G11415, AT3G11510, AT3G11560, AT3G11600, AT3G11760, AT3G11770, AT3G11780, AT3G11800,
AT3G12100, AT3G12190, AT3G12420, AT3G12502, AT3G12540, AT3G12545, AT3G12730, AT3G12830, AT3G12850, AT3G12860, AT3G12870, AT3G12950, AT3G13010, AT3G13230, AT3G13500, AT3G13600, AT3G13662, AT3G13680, AT3G13690, AT3G13845, AT3G13857, AT3G13898, AT3G13930, AT3G14170, AT3G14240,
AT3G14360, AT3G14431, AT3G14470, AT3G14510, AT3G14520, AT3G14855, AT3G15040, AT3G15055, AT3G15111, AT3G15420, AT3G15430, AT3G15534, AT3G15610, AT3G15700, AT3G15770, AT3G15860, AT3G15960, AT3G16200, AT3G16220, AT3G16350, AT3G16510, AT3G16600, AT3G16610, AT3G16680, AT3G16780,
AT3G16880, AT3G16930, AT3G17370, AT3G17530, AT3G17740, AT3G17750, AT3G18050, AT3G18120, AT3G18170, AT3G18180, AT3G18450, AT3G18460, AT3G18670, AT3G18680, AT3G18773, AT3G18840, AT3G18880, AT3G18950, AT3G18957, AT3G18960, AT3G19230, AT3G19235, AT3G19240, AT3G19274, AT3G19320,
AT3G19330, AT3G19430, AT3G19480, AT3G19508, AT3G19530, AT3G19615, AT3G19620, AT3G19790, AT3G19940, AT3G19970, AT3G20160, AT3G20200, AT3G20220, AT3G20260, AT3G20280, AT3G20460, AT3G20490, AT3G20650, AT3G20655, AT3G20680, AT3G20710, AT3G20720, AT3G20850, AT3G20978, AT3G21000,
AT3G21120, AT3G21130, AT3G21338, AT3G21570, AT3G21650, AT3G21660, AT3G21755, AT3G21781, AT3G21790, AT3G22030, AT3G22072, AT3G22104, AT3G22270, AT3G22410, AT3G22440, AT3G22600, AT3G22620, AT3G22690, AT3G22720, AT3G22723, AT3G22770, AT3G23060, AT3G23175, AT3G23245, AT3G23255,
AT3G23360, AT3G23370, AT3G23390, AT3G23420, AT3G23460, AT3G23685, AT3G23760, AT3G23770, AT3G23880, AT3G23955, AT3G23960, AT3G24200, AT3G24216, AT3G24240, AT3G24250, AT3G24255, AT3G24260, AT3G24450, AT3G24517, AT3G24535, AT3G24614, AT3G24615, AT3G24710, AT3G24840, AT3G25120,
AT3G25130, AT3G25200, AT3G25430, AT3G25490, AT3G25550, AT3G25570, AT3G25572, AT3G25573, AT3G25577, AT3G25580, AT3G25590, AT3G25597, AT3G25600, AT3G25960, AT3G26130, AT3G26490, AT3G26580, AT3G26616, AT3G26880, AT3G26910, AT3G27090, AT3G27210, AT3G27220, AT3G27230, AT3G27390,
AT3G27630, AT3G27640, AT3G27680, AT3G27770, AT3G27860, AT3G27900, AT3G28190, AT3G28510, AT3G28540, AT3G28570, AT3G28580, AT3G28610, AT3G28780, AT3G28900, AT3G28950, AT3G28956, AT3G29230, AT3G29300, AT3G29630, AT3G29830, AT3G30705, AT3G30805, AT3G42180, AT3G42770, AT3G42850,
AT3G42950, AT3G43250, AT3G43430, AT3G43431, AT3G43623, AT3G43750, AT3G43940, AT3G43950, AT3G44006, AT3G44100, AT3G44150, AT3G44400, AT3G44450, AT3G44620, AT3G44755, AT3G44760, AT3G44780, AT3G44783, AT3G44955, AT3G45040, AT3G45180, AT3G45210, AT3G45252, AT3G45260, AT3G45310,
AT3G45320, AT3G45330, AT3G45390, AT3G45500, AT3G45510, AT3G45670, AT3G45730, AT3G45740, AT3G45760, AT3G45820, AT3G45830, AT3G45965, AT3G45990, AT3G46050, AT3G46070, AT3G46260, AT3G46360, AT3G46450, AT3G46500, AT3G46690, AT3G46720, AT3G46760, AT3G46800, AT3G46870, AT3G46890,
AT3G46901, AT3G46920, AT3G46930, AT3G47010, AT3G47020, AT3G47170, AT3G47180, AT3G47400, AT3G47540, AT3G47543, AT3G47550, AT3G47610, AT3G47660, AT3G47670, AT3G48020, AT3G48070, AT3G48209, AT3G48210, AT3G48237, AT3G48240, AT3G48275, AT3G48400, AT3G48450, AT3G48510, AT3G48550,
AT3G48790, AT3G48840, AT3G48940, AT3G49051, AT3G49055, AT3G49190, AT3G49305, AT3G49320, AT3G49330, AT3G49340, AT3G49480, AT3G49550, AT3G49551, AT3G49668, AT3G49744, AT3G49810, AT3G49890, AT3G49970, AT3G50030, AT3G50050, AT3G50190, AT3G50290, AT3G50400, AT3G50610, AT3G50620,
AT3G50640, AT3G50674, AT3G50751, AT3G50835, AT3G50910, AT3G50990, AT3G51190, AT3G51265, AT3G51270, AT3G51320, AT3G51325, AT3G51360, AT3G51390, AT3G51580, AT3G51632, AT3G51670, AT3G51690, AT3G51730, AT3G51760, AT3G52260, AT3G52285, AT3G52320, AT3G52330, AT3G52345, AT3G52350,
AT3G52460, AT3G52550, AT3G52561, AT3G52760, AT3G52830, AT3G53010, AT3G53040, AT3G53065, AT3G53170, AT3G53320, AT3G53365, AT3G53370, AT3G53400, AT3G53402, AT3G53490, AT3G53550, AT3G53650, AT3G53810, AT3G53965, AT3G54000, AT3G54040, AT3G54130, AT3G54190, AT3G54200, AT3G54290,
AT3G54310, AT3G54410, AT3G54520, AT3G54780, AT3G54804, AT3G55810, AT3G55890, AT3G55920, AT3G56050, AT3G56160, AT3G56230, AT3G56320, AT3G56350, AT3G56360, AT3G56410, AT3G56430, AT3G56510, AT3G56580, AT3G56760, AT3G56810, AT3G56891, AT3G56930, AT3G57000, AT3G57020, AT3G57030,
AT3G57250, AT3G57420, AT3G57450, AT3G57460, AT3G57540, AT3G57640, AT3G57680, AT3G57790, AT3G57800, AT3G57850, AT3G57930, AT3G57940, AT3G57950, AT3G57960, AT3G58020, AT3G58210, AT3G58220, AT3G58250, AT3G58270, AT3G58340, AT3G58360, AT3G58400, AT3G58410, AT3G58420, AT3G58440,
AT3G58450, AT3G58730, AT3G58820, AT3G58860, AT3G58877, AT3G58900, AT3G59052, AT3G59080, AT3G59110, AT3G59170, AT3G59200, AT3G59240, AT3G59250, AT3G59260, AT3G59270, AT3G59330, AT3G59455, AT3G59765, AT3G59840, AT3G59845, AT3G59910, AT3G60050, AT3G60070, AT3G60075, AT3G60080,
AT3G60090, AT3G60110, AT3G60328, AT3G60340, AT3G60410, AT3G60560, AT3G60760, AT3G60897, AT3G60960, AT3G61035, AT3G61240, AT3G61290, AT3G61300, AT3G61310, AT3G61320, AT3G61389, AT3G61720, AT3G61790, AT3G61870, AT3G61930, AT3G61960, AT3G62040, AT3G62050, AT3G62590, AT3G62620,
AT3G62730, AT3G62850, AT3G63003, AT3G63006, AT3G63050, AT3G63290, AT3G63320, AT3G63360, AT3G63380, AT3G63480, AT4G00030, AT4G00040, AT4G00270, AT4G00305, AT4G00467, AT4G00560, AT4G00600, AT4G00610, AT4G00752, AT4G00780, AT4G00840, AT4G00975, AT4G01030, AT4G01130, AT4G01230,
AT4G01328, AT4G01330, AT4G01380, AT4G01535, AT4G01640, AT4G01671, AT4G01700, AT4G01703, AT4G01760, AT4G01810, AT4G01895, AT4G02230, AT4G02655, AT4G02733, AT4G02760, AT4G02870, AT4G03150, AT4G03175, AT4G03200, AT4G03285, AT4G03290, AT4G03505, AT4G03630, AT4G03965, AT4G04090
